Gene set: PMC9733344-13195 2022 1127 MOESM20 ESM.xlsx-SYNGO Up Input List-Gene Hgnc Id
Species: Homo sapiens
Database: Enrichr library Rummagene signatures
Study: PMC9733344
Set type: gene sets mined from supplementary tables of open-access papers
Resource: https://rummagene.com/

Labelled up (24):
- ALDOC (aldolase, fructose-bisphosphate C)
- CALB2 (calbindin 2)
- EZR (ezrin)
- FGG (fibrinogen gamma chain)
- FLNA (filamin A)
- HNRNPM (heterogeneous nuclear ribonucleoprotein M)
- INA (internexin neuronal intermediate filament protein alpha)
- ITPR1 (inositol 1,4,5-trisphosphate receptor type 1)
- LYN (LYN proto-oncogene, Src family tyrosine kinase)
- MYH10 (myosin heavy chain 10)
- MYO6 (myosin VI)
- NEFH (neurofilament heavy chain)
- NEFL (neurofilament light chain)
- NEFM (neurofilament medium chain)
- PLCB3 (phospholipase C beta 3)
- RDX (radixin)
- SIPA1L1 (signal induced proliferation associated 1 like 1)
- SLC6A11 (solute carrier family 6 member 11)
- SPTAN1 (spectrin alpha, non-erythrocytic 1)
- SPTB (spectrin beta, erythrocytic)
- SPTBN1 (spectrin beta, non-erythrocytic 1)
- SPTBN2 (spectrin beta, non-erythrocytic 2)
- SYNE1 (spectrin repeat containing nuclear envelope protein 1)
- SYT6 (synaptotagmin 6)
